Transcription factor: HNF4G (hepatocyte nuclear factor 4 gamma)
Species: Homo sapiens
Database: ChEA3, ReMap ChIP-seq library
Content: genes near the strongest ChIP-seq peaks of the factor, merged over experiments

Putative targets (1452):
CIRBP, MIDN, CIRBP-AS1, ATP5F1D, FAM174C, CBARP, EFNA2, IRF2BP2, APOE, TOMM40, FGFR3, PIM3, LINC01977, LSM4, MIR6821, APOC3, LINC00184, RN7SL513P, APOA4, PGPEP1, TUBB4B, APOC1, ASPSCR1, SLC2A4RG, MIR26B,
LIME1, SLC34A3, CTDSP1, APOA1-AS, NOTUM, TCEA2, SOX18, CBX4, UPK2, RNF224, BCL9L, APOA1, CIMIP2A, CYSRT1, LBX2-AS1, LBX2, MIR6787, VAMP5, RNF208, STPG3, TMEM72-AS1, CCDC142, RASSF4, TTC31, RNF181,
MIR4492, HS1BP3-IT1, SLC16A3, STPG3-AS1, PCGF1, CBX8, NR1D1, NELFB, SLC38A3, IGF2BP1, RN7SL688P, DUSP1, SMAD3, TLX2, AXIN2, USP39, DEPP1, HES1, TMEM150A, MRPL53, CARHSP1, VIL1, SHROOM1, MIR22HG, WDR81,
EHD1, SIAH2-AS1, GDF15, SERPINF2, MIR192, MIR194-2, COX19, CXXC5-AS1, HMOX1, SIAH2, MIR194-2HG, CXXC5, AGXT, BMF, GNAI2, MIR5787, MIR22, MYADML2, ADAP1, RN7SL126P, FTH1, SDC4, SOWAHA, MSL1, NDOR1,
TMEM203, GNAT1, LAMA5, C20orf204, HEXIM1, RARA-AS1, SECTM1, DHRS3, ID1, BMF-AS1, CBLC, MOGS, KLF16, TPRN, MIR3193, MIR4692, MIR6750, LINC01270, SLC11A1, MIR3189, PYCR1, HEXIM2, ROCK2, ETV4, TLCD2,
VAMP8, GGCX, MIR6813, ZNF775, TECTB, CEBPA, TAT, CEBPA-DT, PIEZO1, EPAS1, TRIM47, KIAA2013, FOXQ1, WDR90, CYP2W1, AHCY, LINC02012, MIR6775, PRM3, MIR6715A, CMIP, BCAM, RN7SL215P, PCK1, PRM2,
SLC22A7, TNP2, CD7, PXMP4, MIR6749, CHKA, PLCD3, MIR8085, RNF215, HNF1A-AS1, HNF1A, C2orf68, RNU6-564P, SLC13A5, SEPTIN8, MCRIP2, TAT-AS1, METTL26, ACBD4, GSE1, ZNF19, ARHGAP18, PCK2, CCDC57, PELATON,
BCL3, PRM1, MFRP, TNRC18, RGS19, MIR3188, FOXF2-DT, CDC42EP4, MTFP1, OPRL1, KIF12, TMIGD1, JUND, PLOD1, RPS21, MIR4505, RNU6-1061P, SEMA3B-AS1, SEMA3B, LINC01637, SLC39A4, DQX1, RNA5SP192, TPM4, DCAF11,
MILIP, MAFG, NHERF1, MIR3615, HSD17B1, WBP1, NRL, SPHK1, MTSS1, PGAP3, INAVA, EFNA1, LAG3, NAGLU, RNU6-287P, SYNJ2, CTSB, IER2, STX10, RNU7-195P, ALB, STX1B, MIR6872, MEOX1, MIR4316,
RNU1-70P, RNU6-236P, GSDMB, MIEN1, SCARB1, MLF2, ORMDL3, LRRC25, SAMHD1, LINC01855, CCDC85C, GRB7, NSD2, PNPLA2, ZKSCAN1, HSD3B7, ABCC3, AIFM3, NEAT1, ARAP1, REXO1, LRP1, AFP, MIR4728, NOL4L-DT,
IRF2BP1, LINC01991, ZC3H3, CRACR2B, STARD10, TRIM29, DUSP9, CORO2A, KDM6B, SEMA7A, PTMS, OAF, RN7SKP175, SERPINA1, LAMA5-AS1, WFIKKN1, RNU5E-4P, PLXNB1, IMPA2, XBP1, CPSF1, REPIN1, SLC7A5, STAT6, RNA5SP84,
RNU6-485P, INO80B-WBP1, INO80B, SGK2, NTRAS, SPAG9, CREB3L3, HTRA2, RNU5E-6P, ARID3A, VPS28, MIR4530, BTBD19, PLEKHG2, RTN4RL2, NIPSNAP1, FUOM, CDT1, ZFP36L2, EPOP, TLE3, DUSP6, SEPTIN9, RBP5, ZFP36,
CDC34, RHOF, SYNJ2-IT1, HP, RNU5E-1, PRPSAP1, LSMEM2, IRF1, SKI, LINC00671, AUP1, RNU7-103P, LTBP3, FITM1, HCG20, APOA5, TRAF7, LINC01132, TOR4A, LINC01126, HSP90AB1, CLSTN3, HNF4A-AS1, SNORC, LINC01089,
CD151, DYNLT4, SNHG19, SAE1, VDAC1, RN7SL380P, MAP1LC3B, MADCAM1, SNORD60, COASY, BCR, SETD1B, SERPINE1, ZC3H4, APOA2, TPGS1, ACTN4, ABHD17A, MIR4647, ANXA9, AXIN1, TMBIM1, SNORA52, SOCS1, HPR,
USP2, C1QTNF5, TBX2, USP2-AS1, ADSS1, ERBB2, LINC02288, CAMK2N1, PFN1, PHRF1, ALDH3B1, SLC35B2, PANDAR, MBL2, G6PC1, SERPINF1, CHPT1, TRIM65, HIVEP1, MIR3646, ABALON, HNRNPF, RAB8A, SKIDA1, MLLT10,
SOAT2, TOMM40L, SLC16A5, LKAAEAR1, CDKN1A, IL1R1, MIR4734, TP53INP2, GIP, SYS1, SERPINA2, ENO3, NCOA4, SMYD5, C1RL, SPRYD3, PIDD1, DAZAP1, CABLES2, RPLP2, IGFBP6, MSRB1, SIRT7, PUSL1, TTYH3,
CLIC1, UROC1, ZNF787, MSH5, CARD19, CERS2, MSH5-SAPCD1, IRF2BPL, ACAP3, EIF4B, ENPP7, SSTR5, RHOT2, SSTR5-AS1, RNU6-927P, C1RL-AS1, SNORD3J, MIR5187, C1QTNF8, CCL16, GASAL1, CHRNA2, COL27A1, ACOX1, TEN1-CDK3,
TEN1, RN7SL79P, MIR6727, MIR608, CD4, NECTIN2, TBX6, AGFG2, PSME1, TNFRSF1A, SEMA4G, SPRY4-AS1, P3H4, FKBP10, BCL2L1, NEK8, CCL14, DVL1, YPEL3, FBXO31, NR2F6, SPRED2, DDAH2, GAMT, MIR7854,
SNORD4B, ZNF341, SNORD42A, INPP5D, RN7SL391P, SPRY4, DHCR24, TLCD1, ELL2, SNORD4A, RN7SL636P, C19orf25, CD248, SRC, SEPHS2, CPSF4L, MIR6849, SYS1-DBNDD2, CBX2, GSDMD, LINC02028, MIR1234, RPL3L, PCSK4, REEP6,
SNORD42B, MLLT6, KCNQ1OT1, IL40, CHMP1B-AS1, FCER1G, MIR4309, TMEM278, RHBDF2, MIR210HG, RPL23A, MRPL28, ABHD14A-ACY1, HSPA1B, ANKRD65, TMEM37, SLC50A1, MIDEAS, NDUFB10, LZTS2, CALML6, RAB34, IGF2BP3, MIR210, ACSL5,
ZNRD2-DT, TMEM52, ZNRD2, LRP5, PCBP4, RN7SKP223, EPHX2, INF2, RN7SKP259, INHBE, AMBP, TSKU, MIR6893, RNU6-384P, MTUS1, CHMP1B, ACOX2, PCIF1, FAM89B, PER1, SPATA2L, MIR6513, AMH, KHNYN, PRKCA-AS1,
APOLD1, DCTPP1, TMA7, RRBP1, FAM222A, KISS1R, CST3, PLEKHH3, LINC02139, GSN-AS1, MIR4321, TMEM270, ACY1, CSNK2B, ABHD14B, ALDH2, TBC1D14, CCDC51, MYOM3, CPNE6, LINC01948, CUEDC1, IFRD2, PRCD, GPANK1,
UNC93B1, ITIH3, APOC4, APOC4-APOC2, RN7SL353P, ERBB3, PROCA1, GLRX5, AP4M1, SNHG32, ACSF2, SCARNA13, IQCN, SDC1, MRPL43, TWNK, POLR2L, NAA80, PRAP1, HYAL3, MCM7, MIR6808, PSD2-AS1, SPAG7, AGT,
ABHD14A, ZMIZ1, CHST13, SNORA10, LASP1, PLLP, LINC02323, IDNK, ERF, NDUFS8, MRPL20, ATG2A, PLK3, SNHG10, EHBP1L1, TSPAN4, SNORD48, CDKN1B, SOX12, RNA5SP341, TEX19, GREB1, SMAD7, BANF2, ZMIZ1-AS1,
SNORA64, RN7SL657P, HLA-DMA, FRMD8, RAB36, CSNK1D, GLI1, PPP2R5B, PRCC, GNB1, PHYHD1, HSPA1A, FOXP4, TOB1, CBLN3, FGA, C6orf47, RHBDL1, MIR3944, SLC45A3, BRD2, HSPA1L, PLEKHJ1, TONSL-AS1, SLC43A1,
SLC25A15, RSPH14, FAM169A, GAL3ST2, FZD5, PIGU, TOB1-AS1, MIR6864, VAMP2, FOXP4-AS1, MYH9, CDK3, MIR4651, RNU1-88P, SSBP4, TEDC1, RPS2, SF3A2, SNHG9, MIR6865, PROC, SLC25A45, EMC9, CRIP1, LETM1,
SIVA1, SNORA78, C6orf47-AS1, LY6G5B, MLX, MIR7113, MXRA8, ANKRD9, FAAP20, AJUBA, SNORD52, INTS11, RNA5SP429, CPTP, LRP5L, RN7SL473P, ADM, MRPL4, MIR6789, PNMT, STX4, LRP1-AS, BCOR, MIR4257, SOWAHC,
CCNL2, PCGF3, RN7SL600P, TNS3, ECHS1, SEPTIN10, MIR939, SLC25A11, ZBTB7B, PCBP1-AS1, MAZ, MIR4691, WBP2, SFXN3, LINC01770, RNF167, PDZD7, CUEDC2, LGALS8, LGALS8-AS1, MALAT1, AOC3, E2F1, TAS1R3, MMP20,
MIR4758, TBX2-AS1, CCS, RNF151, CCDC87, KIF22, VWA1, PGF, LSM2, PLEKHA7, MAFK, SAMD14, LINC02875, MIR106B, MRPL24, ADAMTSL4, TSEN54, TCF7, ASB1, IRF2, MIR93, CP, ACP2, ZBTB7A, NFKBIE,
PAQR7, MIR25, CASKIN2, FLNB-AS1, MIR6726, MRPS23, RN7SL277P, KLF13, RMI2, ARFRP1, GNA11, MYPOP, GPT2, CHD9, MIR6883, RNU6-1128P, TRIM40, LINC01173, ICAM1, RARA, PECR, TMEM169, EPHA2, AMPD3, SLC39A14,
MIR4491, VPS9D1-AS1, NR1H3, MISP, LY6G6C, SCN1A, ZNF444, LRMDA, IL22RA1, CLIC3, SLC6A12, LAMB2, CYGB, CCL15-CCL14, RPS25, LINC01271, CLPB, APRT, TMEM88, LRRC3C, MIR146B, CDH1, MRPL38, SNHG16, TRAPPC4,
CIC, LY6G5C, TCAP, SERTAD1, GTF2I, SNORD1C, ELL, ADAMTSL4-AS1, SNORA80C, RPS15, PRADC1, BBC3, NOTO, RTKN, UBL7, GZMM, FUT6, CCT7, SLC49A3, AURKAIP1, UBL7-DT, LINC01843, MIR3190, MIR7703, CCL15,
ERGIC1, NUDT9, MIR1227, RNA5SP200, SNORD1B, LLGL2, CIMAP1D, SH3GL1, MIR1915HG, PSD, SNORD1A, MIR6843, BAG6, H6PD, AGPAT1, GPX4, NACC1, MIR4783, SNORA59B, GUCD1, SNRPD3, LRRC8D, CLU, ST6GALNAC2, ZNF22,
CNTNAP1, ZGPAT, PLTP, OAZ1, RNF126, NUDT18, RNF5, APOM, AURKB, CYP1A1, PPP1R9B, ZPR1, MIR6757, LZTR1, SIK3, JSRP1, H1-10, GALK1, LMNTD2, C1QTNF6, MIR1915, PTP4A1, PRRT2, H1-10-AS1, LINC00322,
TMC6, TRNP1, OSGIN1, SLC51B, BMP1, PCBP1, CASKIN1, NACC2, IER3, TRMT1, OLMALINC, FOSB, GPC3, GNG4, PRR15L, MPIG6B, FCHSD2, CAPZA2, RASSF7, STUB1, RN7SL105P, CHAF1A, MKNK2, ZNF22-AS1, FAHD1,
R3HDM4, MIR548H2, HAGH, PIM1, NINJ1, AHSG, COPS6, TBC1D16, BORCS6, PAGR1, C2orf72, DUSP3, PSMC3, REEP4, COLCA1, JUNB, TMEM107, SNORD118, TBX4, ETFB, NTMT1, ATRIP, RN7SL416P, WWC2-AS2, TMC8,
PAXX, MIR6833, WWC2, KLF6, CALML3-AS1, DMTN, MIR1250, BCL6, LINC01836, MDM2, TCIRG1, ZNF367, RNF26, CCR10, ACTN1, IGSF23, CITED2, RNU6-456P, MVP, ZNF276, FBXL15, CFAP97D1, TBL3, RN7SL445P, RNU6-919P,
LINC01970, MIR5188, CYB5D1, ATP7B, COL9A3, MIR6721, VPS9D1, DPM3, ABHD16A, POLR2E, CLDN9, TERF2, ACTN1-DT, DIO1, MAB21L4, ZNF771, SPATA20, MIR4646, MIR6879, APOC2, TONSL, MAT2A, GCAT, RXRA, ECE1,
RPL29, LINC00494, TMEM151A, SLC2A2, H1-0, VAC14-AS1, LINC01554, LINC01348, APC2, LINC00844, LY6G6D, ALG11, NRTN, ASS1, PPP1R3G, NRSN2, LINC00324, SNHG22, SCARNA17, LY6G6E, LY6G6F, ACAA2, CCND1, CCDC40, LINC01485,
MIR3148, SYNGR2, GPD1, SNX33, CRLF1, TMEM59L, LINC02166, ZNF3, IER3-AS1, SERPINA4, SERPINA5, PNKD, NRSN2-AS1, ZFP36L1, ARL2-SNX15, METTL27, ARL2, AAMP, RN7SL541P, JADE2, RN7SKP107, MGAT4B, RNF31, SETD1A, HM13-AS1,
TRIB3, MIR4429, RNU6-990P, NPAS2, FLOT1, MIR4710, GJD3, FUT5, HR, GDPD3, MIR4726, CISD3, LRRC45, AMDHD1, MED29, IMP3, NOL4L, NHSL3, SCNN1D, MIR5093, PEBP1, C1orf220, SOX13, PAQR8, SQSTM1,
ID3, PAF1, VSIG10, YIF1A, ZHX2, TJP3, PPARA, CCNL1, FOXN3, CCDC38, POR, GP1BA, PLXNB2, NR1I3, IKZF4, DOLPP1, TRIM8, SCYL1, SLC25A25-AS1, LRRC23, SCD, PSME2, PTPRH, RNASEH1, GSK3A,
BOK, CLDND2, RNASEH1-DT, PRKCD, ACTB, MCL1, RNA5SP440, LENEP, PAOX, RNU6-850P, PRXL2A, FUT3, BOK-AS1, CALML3, CARD10, EXOSC4, RNU6-192P, TMEM80, DEAF1, CD9, SERTAD3, LINC01276, PCYT2, SLC37A4, VARS1,
SPSB2, SERPINA6, DOK4, PPP4C, TXNDC11, RNU6-450P, CENPX, INHBC, PNPO, LINC00880, MRPS18A, SLC26A1, TNFRSF12A, IFNLR1, PLXNC1, SP2-AS1, PRDX2, SNX15, H4C8, TUBG2, YIPF1, CLDN6, MIR5684, UBC, AKIRIN1,
TOB2, BEST1, PER2, SBF2, EPS8L2, THAP4, ONECUT2, LGI3, SFTPC, LIMK2, BATF2, GALE, MIR612, GALR3, GREP1, TRAF4, RNU6-20P, ATG4B, KAZALD1, MIR6847, C10orf95-AS1, IL17RE, CRIP2, ABCB6, ISG20L2,
FN1, PTBP1, FAH, ABHD12, TLE5, JUP, CDK18, METTL25B, AGER, PDLIM1, MCM5, EGFL8, KCTD6, PDE8A, HSPG2, CASC3, MAP2K2, AGRN, TMEM250, MIR21, FGF17, SPATA2, SNAI3, C10orf95, FSTL3,
RHBG, U2AF2, RREB1, ZNF555, TNS2, CEBPB, IL17RC, SSNA1, RNU6-234P, RPL35, SLC25A22, MIR6769A, ARPC5L, MIR7973-1, FGG, BAIAP2, RPS16, CCT3, ANAPC2, CEBPB-AS1, JMJD8, WDR1, BAIAP2-DT, GGT1, TRIM31,
ADGRG6, HDAC5, OCEL1, ITGB2-AS1, FHIP2B, ALKBH2, RNU6-244P, SUPT5H, PSMA7, SS18L1, SAPCD1, SMOC1, SLC25A20, COL18A1-AS1, PDXP, COL7A1, TTR, STAT5A, RNF114, NAB2, LRTM2, SLC29A1, SEPTIN2, MALSU1, SRMS,
FNDC11, SAMD1, GPAA1, F5, PIP5K1C, OGFR-AS1, NR0B2, MIR629, ITIH1, NES, TMEM151B, CCL20, MMAB, DHX8, KDF1, MDS2, TPM1-AS, GPR62, UPK3A, AOC2, IL1R2, VEZF1, HDLBP, LINC00511, ANKRD40,
MIR661, ZNF554, ATP11A, SP5, TUT1, LRRC8A, LINC01124, MLST8, KYAT1, CCDC9, TFEB, SEC14L2, RNA5SP155, MVK, OGFR, ARHGEF16, COQ10B, ZNF436-AS1, BANP, LINC02453, PANO1, EML4, SHC2, LCNL1, IFT88,
CREB3L4, TMEM78, VASN, ZNF436, MIR6737, NKG7, CYB5B, RNU1-58P, MIR6784, B4GALNT4, RNU1-62P, SLC9A8, ISG15, FLAD1, OPLAH, C9orf50, SMIM1, ZG16, ATP5MC1, DENND1A, ADRM1, SAPCD1-AS1, NEMP1, METRN, MLXIPL,
WDR82, SLC39A1, SLC5A2, SCO2, PSD4, SERPINA3, RNY4P36, SHC1, CKS1B, MIR4258, ATP5ME, ISYNA1, CRIP3, KLF15, CCDC106, TRAM2-AS1, ITPA, UNC93A, TDRD7, MIR6069, RASL12, NQO2, HYAL1, GRAMD1A, SLC27A5,
LINC01011, ERCC1, CXADR, SH3BP2, TM4SF1, GAPDH, C19orf67, SLC35D2, TRAM2, KBTBD13, GPR137, TM4SF1-AS1, ISOC2, RNU6-882P, GLYCTK, UNG, GPRC5C, RN7SL743P, HES4, RNU6-971P, MIR5189, ZNF629, TM4SF5, SMIM14, MIR6791,
TCF7L2, CRTC2, LTBR, R3HDM2, UPP2-IT1, ATP1A1, ZNF487, GPR108, CRYAB, C3, MIR3065, FTL, PRKACA, MBNL3, TRIP10, ZBTB48, THOC6, ATP6V0C, FASN, IGFALS, CDK5RAP3, MAP2K7, CNN2, KCNH6, MIR1199,
IDUA, RNU7-14P, MYL5, SLC22A31, FGL1, ARHGEF1, SARDH, DDIT4-AS1, RN7SL45P, LIVAR, DGKQ, NFATC3, MIR6088, MRPS31, ADGRD1-AS1, C8B, DIDO1, RN7SL163P, RNU6-2, HCFC1R1, SDR39U1, SNORD17, RGN, GLTPD2, EDC4,
GID8, MISP3, PTK2B, ZCCHC14, TGFB1I1, MYO18A, TMEM259, ZNRF3-AS1, MRPL2, UQCRC1, PICSAR, DDIT4, MIR657, TRIM35, NPB, CERK, PHF5A, RAB26, C1R, LINC00963, ITIH2, PTK6, HEXB, ACO2, SLC4A11,
DIXDC1, PKMYT1, C11orf52, LINC01786, SEPTIN1, MIR135A1, RBBP8NL, LINC01909, SMARCD1, IL4R, LINC02539, UCP3, POU2AF3, TMEM86B, SPSB3, LRRC8E, MTCL2, VMO1, HOXA4, KRT18, NRN1L, FOXA3, MAN1A1, RAPSN, LINC00315,
TYMP, ADAMTS4, MIR6892, ZFTA, LINC01484, MIR711, TPM1, DDRGK1, MINDY1, MIR6771, CERS4, SCARA3, MTA2, PRUNE1, TIMM13, COX14, ANTKMT, PIK3CB, TRIB1, MYMX, RFX1, DHX38, RAB17, KRT8, ENC1,
JTB, ATG9A
